L-alpha-amino acid transmembrane transport
Homo sapiens, Gene Ontology annotations

The directed movement of L-alpha-amino acid across a membrane by means of some agent such as a transporter or a pore.

Identifier: GO:1902475
Parent terms: is a amino acid transmembrane transport; is a L-amino acid transport; is a carboxylic acid transmembrane transport
Child terms with annotated genes: L-glutamate transmembrane transport (24); L-aspartate transmembrane transport (11); L-histidine transmembrane transport (6); L-kynurenine transmembrane transport (1); L-ornithine transmembrane transport (6); L-lysine transmembrane transport (11); L-cysteine transmembrane transport (3); L-valine transmembrane transport (1); L-leucine import across plasma membrane (4); L-glutamine import across plasma membrane (5); L-isoleucine import across plasma membrane (1); L-asparagine import across plasma membrane (1); L-serine import across plasma membrane (3); L-arginine transmembrane transport (17); L-proline transmembrane transport (3); L-tryptophan transmembrane transport (2); L-alanine transmembrane transport (5)
Aspect: biological process
Evidence codes: IDA direct assay; IEA electronic annotation; IMP mutant phenotype; ISS sequence or structural similarity

Genes annotated directly (4):
- SLC22A2 (solute carrier family 22 member 2): involved in, IMP (has input N(omega),N(omega)-dimethyl-L-arginine; has target start location external side of plasma membrane; has target end location cytoplasmic side of plasma membrane) PMID:23864433
- SLC47A1 (solute carrier family 47 member 1): involved in, IMP (has input N(omega),N(omega)-dimethyl-L-arginine; has target start location external side of plasma membrane; has target end location cytoplasmic side of plasma membrane) PMID:23864433
- SLC7A2 (solute carrier family 7 member 2): involved in, IDA (has input N(omega),N(omega)-dimethyl-L-arginine; has target start location external side of plasma membrane; has target end location cytoplasmic side of plasma membrane) PMID:23864433
- SLC38A1 (solute carrier family 38 member 1): involved in, ISS; IEA

Genes annotated directly: involved in, IEA (11):
- SLC7A5 (solute carrier family 7 member 5)
- SLC7A13 (solute carrier family 7 member 13)
- SLC7A5P1 (solute carrier family 7 member 5 pseudogene 1)
- SLC43A2 (solute carrier family 43 member 2)
- SLC38A8 (solute carrier family 38 member 8)
- SLC7A9 (solute carrier family 7 member 9)
- SLC38A10 (solute carrier family 38 member 10)
- SLC38A11 (solute carrier family 38 member 11)
- SLC25A45 (solute carrier family 25 member 45)
- SLC7A5P2 (solute carrier family 7 member 5 pseudogene 2)
- SLC7A10 (solute carrier family 7 member 10)

Further genes annotated to more specific terms (48):
- SLC7A7 (solute carrier family 7 member 7)
- SLC38A2 (solute carrier family 38 member 2)
- SLC1A7 (solute carrier family 1 member 7)
- SLC3A1 (solute carrier family 3 member 1)
- SLC25A12 (solute carrier family 25 member 12)
- SLC25A15 (solute carrier family 25 member 15)
- SLC25A29 (solute carrier family 25 member 29)
- SLC7A6 (solute carrier family 7 member 6)
- SLC7A3 (solute carrier family 7 member 3)
- SLC25A2 (solute carrier family 25 member 2)
- TTYH3 (tweety family member 3)
- SLC15A4 (solute carrier family 15 member 4)
- SLC36A4 (solute carrier family 36 member 4)
- SLC38A9 (solute carrier family 38 member 9)
- SLC1A5 (solute carrier family 1 member 5)
- ARL6IP5 (ARF like GTPase 6 interacting protein 5)
- SLC25A18 (solute carrier family 25 member 18)
- SLC7A11 (solute carrier family 7 member 11)
- SLC25A22 (solute carrier family 25 member 22)
- SLC1A2 (solute carrier family 1 member 2)
- PRAF2 (PRA1 domain family member 2)
- SLC66A1 (solute carrier family 66 member 1)
- SLC17A8 (solute carrier family 17 member 8)
- NTSR1 (neurotensin receptor 1)
- TTYH1 (tweety family member 1)
- MFSD12 (major facilitator superfamily domain containing 12)
- CLN3 (CLN3 lysosomal/endosomal transmembrane protein, battenin)
- SLC38A3 (solute carrier family 38 member 3)
- SLC17A7 (solute carrier family 17 member 7)
- SLC7A1 (solute carrier family 7 member 1)
- TMEM44 (transmembrane protein 44)
- SLC43A1 (solute carrier family 43 member 1)
- UCP2 (uncoupling protein 2)
- SLC7A8 (solute carrier family 7 member 8)
- TTYH2 (tweety family member 2)
- SLC1A3 (solute carrier family 1 member 3)
- SLC6A20 (solute carrier family 6 member 20)
- SLC7A4 (solute carrier family 7 member 4)
- SLC1A4 (solute carrier family 1 member 4)
- SLC25A13 (solute carrier family 25 member 13)
- SLC1A6 (solute carrier family 1 member 6)
- SLC17A6 (solute carrier family 17 member 6)
- SLC3A2 (solute carrier family 3 member 2)
- SLC38A5 (solute carrier family 38 member 5)
- SLC66A1LP (solute carrier family 66 member 1 like, pseudogene)
- SLC38A6 (solute carrier family 38 member 6)
- SLC38A4 (solute carrier family 38 member 4)
- SLC1A1 (solute carrier family 1 member 1)
